Organism: Homo sapiens
Source: CellMarker 2.0
Tissue: Entorhinal cortex
Condition: normal

Marker genes (13):
- AQP4 (aquaporin 4): experiment (PMID 33432193)
- CADM2 (cell adhesion molecule 2): experiment (PMID 33432193)
- CD44 (CD44 molecule (IN blood group)): experiment (PMID 33432193)
- GFAP (glial fibrillary acidic protein): experiment (PMID 33432193)
- GLUL (glutamate-ammonia ligase): experiment (PMID 33432193)
- GPC5 (glypican 5): experiment (PMID 33432193)
- HSP90AA1 (heat shock protein 90 alpha family class A member 1): experiment (PMID 33432193)
- HSPB1 (heat shock protein family B (small) member 1): experiment (PMID 33432193)
- NRXN1 (neurexin 1): experiment (PMID 33432193)
- PTN (pleiotrophin): experiment (PMID 33432193)
- SLC1A2 (solute carrier family 1 member 2): experiment (PMID 33432193)
- SLC1A3 (solute carrier family 1 member 3): experiment (PMID 33432193)
- TNC (tenascin C): experiment (PMID 33432193)

Cell type: Astrocyte, Entorhinal cortex
Cell Ontology: CL:0000127
Papers: Molecular characterization of selectively vulnerable neurons in Alzheimer's disease. Nature neuroscience 2021 (PMID 33432193)
